Organism: Homo sapiens
Source: Harmonizome dataset HMDB Metabolites of Enzymes
Set type: metabolite
Association: protein-metabolite associations by manual literature curation
Measurement: association by literature curation

Genes (77):
PITPNM2, MOGAT2, ABCB4, PITPNA, PTDSS1, PITPNM3, CHKA, PLSCR2, PLSCR4, ATP10A, LRAT, ATP8A2, PLA2G12A, PCYT1A, ARFGAP1, ATP11A, LYPLA2, LYPLA1, PITPNM1, CHPT1, APOA5, PLB1, ATP8B1, PLD4, PLA2G4F,
PLA2G4B, ATP11B, PLA2G15, PNPLA6, ATP11C, PLTP, ATP10B, CEPT1, PLA2G6, SGMS2, PLA2G2D, PLSCR3, PLCD3, ATP9A, ATP8B2, PLA2G10, PITPNB, PEBP4, PLA2G5, LPCAT1, PLA2G4E, ATP8A1, ATP8B4, PLA2G2F, PLA2G4C,
SGMS1, PLA2G2C, PLA2G2E, LPCAT2, LPCAT3, PLA2G3, PLA2G2A, SCGB1A1, PLSCR5, PLSCR1, PLD3, ATP8B3, PLD2, ATP10D, PCTP, PLD1, PLA2G1B, PLA2G12B, PLA2G4A, PEBP1, PCYT1B, PEMT, BDH1, CLC, PLD6,
PLA2G4D, LCAT

Gene list: PC(15:0/20:4(8Z,11Z,14Z,17Z))
Link: http://www.hmdb.ca/metabolites/HMDB07950
